hypotrichosis-lymphedema-telangiectasia-renal defect syndrome
Homo sapiens, Alliance of Genome Resources disease annotations

A syndrome characterized by onset in childhood of progressive hypotrichosis, lymphedema, telangiectasia, and renal defects that has material basis in heterozygous mutation in the SOX18 gene on chromosome 20q13.33.

Identifier: DOID:0111360
Synonyms: cutaneous telangiectasia, sparse hair and membranoproliferative glomerulonephritis; glomerulonephritis, sparse hair, telangiectases; glomerulonephritis with sparse hair and telangiectases; HLT-renal defect syndrome; HLTRS; hypotrichosis-lymphedema-telangiectasia-membranoproliferative glomerulonephritis syndrome
Parent terms: is a autosomal dominant disease; is a hypotrichosis-lymphedema-telangiectasia syndrome; is a syndrome; is a membranoproliferative glomerulonephritis; is a alopecia
Evidence codes: IAGP association of genotype and phenotype

Associated genes (1):
- SOX18 (SRY-box transcription factor 18): implicated, IAGP
